Set: regulation of growth rate (GO:0040009)
Species: Caenorhabditis elegans
Database: WormEnrichr library Coexpression Predicted GO Biological Process 2018
Set type: genes predicted for the term from their co-expression with genes already linked to it

Genes (200):
aat-3, aat-5, abts-3, ace-2, acy-3, aex-3, apa-2, atgp-1, B0198.3, bar-1, blmp-1, bug-1, C14B9.2, C24A8.6, camt-1, cccp-1, cdka-1, ceh-14, ceh-18, cfi-1, cgef-1, cha-1, che-12, ckr-2, cls-3,
col-99, cpna-5, cst-2, daf-3, daf-4, daf-5, daf-8, deb-1, dep-1, dgk-1, dop-1, dop-2, dop-5, dop-6, dpy-23, dre-1, dyn-1, dys-1, eat-4, eat-6, eef-1A.2, egl-10, egl-15, egl-19, egl-2,
egl-44, egl-8, epi-1, eps-8, exc-5, exc-7, F10E7.9, F21D12.3, frm-3, gap-1, gar-2, gbb-1, gbb-2, gck-4, gcy-15, glc-3, gon-1, gpa-7, gpcp-1, grh-1, haf-4, haf-9, hda-4, hif-1, hlb-1,
hxk-3, ida-1, jac-1, jnk-1, jph-1, K09E9.4, kcc-2, kin-1, kin-2, klc-2, lad-2, let-805, lgc-39, lgc-50, lgc-56, lin-14, lin-17, lin-18, lin-2, lin-59, lrch-1, lrk-1, madd-2, madf-9, magi-1,
marc-5, mbl-1, mca-3, mec-1, mec-4, meic-1, mgl-2, mgl-3, mrp-1, mrp-2, myrf-1, myrf-2, nca-2, ncx-4, ncx-5, nep-2, nhl-1, nhr-85, nkb-1, nlg-1, nsy-1, olrn-1, par-1, pde-1, pde-3,
pde-4, pde-6, pdfr-1, pgp-10, pha-1, plc-1, plx-1, plx-2, pry-1, ptl-1, ptp-3, pxn-2, qui-1, rbc-1, rbf-1, rig-6, rimb-1, rpm-1, shn-1, slo-1, slo-2, sma-9, soc-2, spc-1, sup-37,
syd-1, syg-1, T04B8.5, tax-6, tbc-11, ten-1, tln-1, tmc-1, tom-1, tpa-1, trk-1, trp-2, tub-2, twk-39, ubc-17, uggt-1, unc-10, unc-103, unc-13, unc-14, unc-18, unc-2, unc-31, unc-32, unc-33,
unc-36, unc-41, unc-44, unc-49, unc-51, unc-53, unc-58, unc-64, unc-68, unc-7, unc-70, unc-73, unc-77, unc-79, unc-80, unc-82, unc-83, unc-9, vab-10, vab-19, vha-20, ZC190.4, zfh-2, zfp-1, zoo-1
